normal nuclear morphology during vegetative growth
Schizosaccharomyces pombe, PomBase single-locus phenotype annotations

A physical cellular phenotype in which the size, shape, or structure of the nucleus is normal (i.e. indistinguishable from wild type) in the vegetative growth phase of the life cycle.

Identifier: FYPO:0001380
Parent terms: is a normal subcellular component during vegetative growth; is a normal nuclear morphology

Genes whose perturbation gives this phenotype (8):
- cdc6 (DNA-directed DNA polymerase delta Cdc6): cdc6-ts3 (amino_acid_mutation, Not assayed or wild type, microscopy) PMID:9348105
- dlc1 (dynein light chain Dlc1): dlc1delta (deletion, microscopy) PMID:11907273
- hhp1 (serine/threonine protein kinase (CK1 family) Hhp1): hhp1::ura4+(nt544) (disruption, Null, microscopy) PMID:8026462
- hhp2 (serine/threonine protein kinase (CK1 family) Hhp2): hhp2::m-TN3-LEU2 (disruption, Null, microscopy) PMID:8026462
- lem2 (LEM domain nuclear inner membrane protein Heh1/Lem2): lem2delta (deletion, microscopy) PMID:21880100
- man1 (LEM domain-containing protein Man1): man1delta (deletion, microscopy) PMID:21880100
- ned1 (lipin, phosphatidate phosphatase Ned1): ned1+ (wild_type, Overexpression, microscopy) PMID:12376568
- pol1 (DNA-directed DNA polymerase alpha catalytic subunit POL1): pol1-ts11 (amino_acid_mutation, Not assayed or wild type, microscopy) PMID:9693370; pol1-ts13 (partial_amino_acid_deletion, Not assayed or wild type, microscopy) PMID:9693370
